Organism: Dictyostelium discoideum
Source: Gene Ontology annotations
Aspect: biological process
Evidence codes: IBA biological aspect of ancestor; IEA electronic annotation; IMP mutant phenotype; ISS sequence or structural similarity

Genes annotated directly (9):
- prpf4B (DYRK family protein kinase): involved in, IMP PMID:40531620; IEA
- ascc3l (DEAD/DEAH box helicase): acts upstream of or within, ISS
- DDB_G0286361 (hypothetical protein): involved in, IBA
- snrp70 (U1 small nuclear ribonucleoprotein 70 kDa protein): acts upstream of or within, ISS
- prpf8 (Mov34/MPN/PAD-1 domain-containing protein): acts upstream of or within, ISS
- magoh (mago nashi protein): involved in, IEA; IBA
- crop (Luc7 family protein): acts upstream of or within, ISS | involved in, ISS
- smu1 (WD40 repeat-containing protein): involved in, IBA
- rbm8A (RNA recognition motif-containing protein RRM): involved in, IBA

Genes annotated directly: involved in, IEA (10):
DDB_G0279535 DDB_G0275067 prpf38a slu7 prpf31 prp18 snrpD2 prpf38b prp40 syf2

Further genes annotated to more specific terms (126):
cdc40 cwc15-1 ncbp1 sf3b1 DDB_G0285335 DDB_G0286929 ncbp2 nola2 DDB_G0288089 DDB_G0269006 DDB_G0278481 phf5a lsm5 sf3b2 DDB_G0294559 DDB_G0275203 helB2 rnf113 DDB_G0276855 ctnnbl1 clp1 mfap1 spf27 DDB_G0270450 helB1
DDB_G0290877 snrpB2 sf3a2 cypE ddx41 sf3b4 snrpE gemin5 sf3a1 DDB_G0280363 DDB_G0293404 sf3b3 DDB_G0275847 bud31 lsm8 DDB_G0269666 u2af1 sf1 cdc5l DDB_G0280121 ubl5 DDB_G0279317 snrpb DDB_G0284021 DG1074
snrpD1 stip-1 ccdc94 snrpF cwc15-2 ddx20 prpf4 DDB_G0283361 DDB_G0281599 tifA DDB_G0289053 DDB_G0293596 xab2 gemin2 DDB_G0282855 bud13 DDB_G0284587 wdr57 DDB_G0269300 cwc2 lsm3 DDB_G0290307 sf3b5 snrpA1 DDB_G0289933
txnl4a lsm2 mleuS strap DDB_G0289547 DDB_G0274367 u2af2 snwA plrg1 sf3a3 isy1 nhp2l1 snrpC uap56 snrpG DDB_G0272070 lsm6 prp19 capB DDB_G0278819 DDB_G0293064 morg1 DDB_G0280259 stip-2 prpf6
DDB_G0273777 DDB_G0293190 DDB_G0283901 DDB_G0270344 usp39 DDB_G0268774 sky1 prpf39 DDB_G0285233 eftud2 DDB_G0267796 DDB_G0278233 snrpD3 DDB_G0270734 DDB_G0289453 DDB_G0273343 DDB_G0275859 ddx17 dhx8 lsm4 prpf3 lsm7 aqr tra2 helD
DDB_G0281621

GO term: RNA splicing
The process of removing sections of the primary RNA transcript to remove sequences not present in the mature form of the RNA and joining the remaining sections to form the mature form of the RNA.
Identifier: GO:0008380
Parent terms: is a RNA processing
Child terms with annotated genes: RNA splicing, via transesterification reactions (131); RNA splicing, via endonucleolytic cleavage and ligation (10)
